Disease: neuropathy
Species: Rattus norvegicus
Database: Rat Genome Database disease ontology annotations
Description: A nervous system disease that is located in nerves or nerve cells.
Identifier: DOID:870
Synonyms: peripheral neuropathy
Parent terms: is a peripheral nervous system disease
Child terms with annotated genes: hereditary sensory and autonomic neuropathy (23); autosomal recessive congenital indifference to pain (1); small fiber neuropathy (1); early-childhood-onset neurodegeneration with retinitis pigmentosa, sensorineural hearing loss, and demyelinating peripheral neuropathy (1); agenesis of the corpus callosum with peripheral neuropathy (2); familial episodic pain syndrome (3); mononeuropathy (159); neuritis (188); motor peripheral neuropathy (437); sensory peripheral neuropathy (19); inflammatory and toxic neuropathy (8); brachial plexus neuropathy (2); neuromuscular disease (1642); cranial nerve disease (1029); axonal neuropathy (40); Familial Visceral Neuropathy (3); Autosomal Recessive Peripheral Neuropathy with or without Impaired Intellectual Development (2); Painful Neuropathy (10); erythromelalgia (2); diabetic neuropathy (81)
Further genes annotated only to more specific terms: 2341
Evidence codes: IEP expression pattern; ISO sequence orthology; ISS sequence or structural similarity

Genes annotated directly (79):
- Aars1 (alanyl-tRNA synthetase 1): ISO from ClinVar PMID:27993330
- Abca4 (ATP binding cassette subfamily A member 4): ISO from ClinVar PMID:10090887
- Abcc6 (ATP binding cassette subfamily C member 6): ISO from ClinVar PMID:15723264
- Actg1 (actin, gamma 1): ISO from ClinVar PMID:25741868
- Agxt (alanine--glyoxylate aminotransferase): ISO from ClinVar PMID:25741868
- Alpl (alkaline phosphatase, biomineralization associated): ISO from ClinVar PMID:11745997
- Arsa (arylsulfatase A): ISO from ClinVar PMID:25741868
- Arsl (arylsulfatase L): ISO from ClinVar PMID:12567415
- Atad3a (ATPase family, AAA domain containing 3A): ISO from ClinVar PMID:25741868
- Braf (B-Raf proto-oncogene, serine/threonine kinase): ISO from ClinVar PMID:25741868
- Chrng (cholinergic receptor nicotinic gamma subunit): ISO from ClinVar PMID:16826520
- Col5a2 (collagen type V alpha 2 chain): ISO from ClinVar PMID:25741868
- Cox6a1 (cytochrome c oxidase subunit 6A1): ISO from ClinVar PMID:16199547
- Ctss (cathepsin S): onset, ISO PMID:21228734
- Dctn1 (dynactin subunit 1): ISO from ClinVar PMID:28492532
- Dnajb5 (DnaJ heat shock protein family (Hsp40) member B5): ISO from ClinVar PMID:26257172
- Dok7 (docking protein 7): ISO from ClinVar PMID:16917026
- Dync1h1 (dynein cytoplasmic 1 heavy chain 1): ISO from ClinVar PMID:10862709
- Fbn1 (fibrillin 1): ISO from ClinVar PMID:17576681
- Flvcr1 (FLVCR choline and heme transporter 1): ISO from ClinVar PMID:21070897
- Gdap1 (ganglioside-induced differentiation-associated-protein 1): ISO from ClinVar PMID:18421898
- Gjb1 (gap junction protein, beta 1): ISO from ClinVar PMID:10234007
- Gjb4 (gap junction protein, beta 4): ISO from ClinVar PMID:25741868
- Hars1 (histidyl-tRNA synthetase 1): ISO from ClinVar PMID:25741868
- Hnrnpdl (heterogeneous nuclear ribonucleoprotein D-like): ISO from ClinVar PMID:25741868
- Ighmbp2 (immunoglobulin mu DNA binding protein 2): ISO from ClinVar PMID:11528396
- Il21r (interleukin 21 receptor): ISO from ClinVar PMID:22235133
- Itpr1 (inositol 1,4,5-trisphosphate receptor, type 1): ISO from ClinVar PMID:25741868
- Kbtbd13 (kelch repeat and BTB domain containing 13): ISO from ClinVar PMID:25741868
- Kcna1 (potassium voltage-gated channel subfamily A member 1): ISO from ClinVar PMID:28492532
- Kcnd3 (potassium voltage-gated channel subfamily D member 3): ISO from ClinVar PMID:25741868
- Kcnj10 (potassium inwardly-rectifying channel, subfamily J, member 10): ISO from ClinVar PMID:25741868
- Kif1a (kinesin family member 1A): ISO from ClinVar PMID:21820098
- Kif24 (kinesin family member 24): ISO from ClinVar PMID:26378787
- Kif5a (kinesin family member 5A): ISO from ClinVar PMID:18853458
- Kifbp (kinesin family binding protein): ISO from ClinVar PMID:25741868
- Lmna (lamin A/C): ISO from ClinVar PMID:25741868
- Lrsam1 (leucine rich repeat and sterile alpha motif containing 1): ISO from ClinVar PMID:25741868
- Macrod1 (mono-ADP ribosylhydrolase 1): ISO from ClinVar PMID:25741868
- Mcm3ap (minichromosome maintenance complex component 3 associated protein): ISO from ClinVar PMID:28492532
- Mefv (MEFV innate immunity regulator, pyrin): ISO from ClinVar PMID:10090880
- Mfn2 (mitofusin 2): ISO from ClinVar PMID:16714318
- Mme (membrane metallo-endopeptidase): ISO from ClinVar PMID:16199547
- Morc2 (MORC family CW-type zinc finger 2): ISO from ClinVar PMID:25741868
- Mpv17 (mitochondrial inner membrane protein MPV17): ISO from ClinVar PMID:23714749
- Mpz (myelin protein zero): ISO from ClinVar PMID:14711881
- mt-Nd4 (NADH dehydrogenase 4, mitochondrial): ISO from ClinVar PMID:28027978
- Mybpc3 (myosin binding protein C3): ISO from ClinVar PMID:22958901
- Myh14 (myosin heavy chain 14): ISO from ClinVar PMID:25741868
- Nefl (neurofilament light chain): ISO from ClinVar PMID:25741868
- Nemf (nuclear export mediator factor): ISS from MouseDO
- Ngly1 (N-glycanase 1): ISO from ClinVar PMID:24651605
- Nkx2-5 (NK2 homeobox 5): ISO from ClinVar PMID:25741868
- Nrg1 (neuregulin 1): IEP PMID:24530887
- Ntrk1 (neurotrophic receptor tyrosine kinase 1): ISO from ClinVar PMID:23799134
- Pde6a (phosphodiesterase 6A): ISO from ClinVar PMID:22128245
- Pex5 (peroxisomal biogenesis factor 5): ISO from ClinVar PMID:26220973
- Pex6 (peroxisomal biogenesis factor 6): ISO from ClinVar PMID:19877282
- Phka1 (phosphorylase kinase regulatory subunit alpha 1): ISO from ClinVar PMID:25741868
- Pnpla6 (patatin like domain 6, lysophospholipase): ISO from ClinVar PMID:25741868
- Polg (DNA polymerase gamma, catalytic subunit): ISO from ClinVar PMID:12210792
- Polr3a (RNA polymerase III subunit A): ISO from ClinVar PMID:21855841
- Prx (periaxin): ISO from ClinVar PMID:11133365
- Qrich1 (glutamine-rich 1): ISO from ClinVar PMID:25741868
- Sbf1 (SET binding factor 1): ISO from ClinVar PMID:28492532
- Scn11a (sodium voltage-gated channel alpha subunit 11): ISO from ClinVar PMID:25741868
- Setx (senataxin): ISO from ClinVar PMID:19744353
- Slc12a6 (solute carrier family 12, member 6): ISO from ClinVar PMID:25741868
- Slc22a5 (solute carrier family 22 member 5): ISO from ClinVar PMID:21864509
- Slc38a8 (solute carrier family 38, member 8): ISO from ClinVar PMID:25741868
- Spg11 (SPG11 vesicle trafficking associated, spatacsin): ISO from ClinVar PMID:18067136
- Sptlc3 (serine palmitoyltransferase, long chain base subunit 3): ISO from ClinVar PMID:26257172
- Stmn2 (stathmin 2): ISS from MouseDO
- Tnfrsf13b (TNF receptor superfamily member 13B): ISO from ClinVar PMID:16007086
- Tpp1 (tripeptidyl peptidase 1): ISO from ClinVar PMID:11339651
- Trpv4 (transient receptor potential cation channel, subfamily V, member 4): ISO from ClinVar PMID:15152081
- Tubb4a (tubulin, beta 4A class IVa): ISO from ClinVar PMID:22791712
- Tymp (thymidine phosphorylase): ISO from ClinVar PMID:25741868
- Ugp2 (UDP-glucose pyrophosphorylase 2): ISO from ClinVar PMID:25741868

Genes annotated directly: ISO from ClinVar (10):
- Umod (uromodulin)
- Gpd1 (glycerol-3-phosphate dehydrogenase 1)
- Pmp22 (peripheral myelin protein 22)
- Wnk1 (WNK lysine deficient protein kinase 1)
- Dhtkd1 (dehydrogenase E1 and transketolase domain containing 1)
- Ap4e1 (adaptor related protein complex 4 subunit epsilon 1)
- Ddx3x (DEAD-box helicase 3, X-linked)
- Dnm2 (dynamin 2)
- Itpr3 (inositol 1,4,5-trisphosphate receptor, type 3)
- Vps16 (VPS16 core subunit of CORVET and HOPS complexes)
